Gene list: bronchiectasis
Species: Homo sapiens
Database: Harmonizome dataset DISEASES Text-mining Gene-Disease Association Evidence Scores
Description: A bronchial disease that is a chronic inflammatory condition of one or more bronchi or bronchioles marked by dilatation and loss of elasticity of the walls resulting from damage to the airway wall leading to the formation of small sacs on the bronchial wall and impairment of cilia mobility in the lung. Inflammation of the bronchial wall increases mucus secretion which serves as a breeding ground for bacteria. Bronchiectasis is caused by repeated respiratory infections, immune deficiency disorders, hereditary disorders (cystic fibrosis or primary ciliary dyskinesia), mechanical factors (inhaled object or a lung tumor) or inhaling toxic substances. (Human Disease Ontology, DOID_9563)
Set type: disease
Association: gene-disease associations from automated text-mining of biomedical literature
Measurement: association by text-mining

Genes (150):
- FLNC (filamin C)
- CFTR (CF transmembrane conductance regulator)
- AGFG2 (ArfGAP with FG repeats 2)
- ELANE (elastase, neutrophil expressed)
- DNAI1 (dynein axonemal intermediate chain 1)
- CD79A (CD79a molecule)
- DNAH11 (dynein axonemal heavy chain 11)
- CXCL8 (C-X-C motif chemokine ligand 8)
- CD4 (CD4 molecule)
- DNAH5 (dynein axonemal heavy chain 5)
- AK7 (adenylate kinase 7)
- MPO (myeloperoxidase)
- ALB (albumin)
- BPI (bactericidal permeability increasing protein)
- CRP (C-reactive protein)
- DYNLRB2 (dynein light chain roadblock-type 2)
- BTK (Bruton tyrosine kinase)
- DNAH1 (dynein axonemal heavy chain 1)
- DNALI1 (dynein axonemal light intermediate chain 1)
- SPAG17 (sperm associated antigen 17)
- CTSG (cathepsin G)
- RSPH1 (radial spoke head component 1)
- RSPH9 (radial spoke head component 9)
- TEF (TEF transcription factor, PAR bZIP family member)
- SERPINA1 (serpin family A member 1)
- OR2H2 (olfactory receptor family 2 subfamily H member 2)
- PTBP3 (polypyrimidine tract binding protein 3)
- CAPS (calcyphosine)
- CCDC40 (coiled-coil domain 40 molecular ruler complex subunit)
- MUC1 (mucin 1, cell surface associated)
- MMP8 (matrix metallopeptidase 8)
- MUC5B (mucin 5B, oligomeric mucus/gel-forming)
- SFTPA2 (surfactant protein A2)
- GC (GC vitamin D binding protein)
- ATP5PF (ATP synthase peripheral stalk subunit F6)
- DNAH9 (dynein axonemal heavy chain 9)
- CCDC39 (coiled-coil domain 39 molecular ruler complex subunit)
- REG3G (regenerating family member 3 gamma)
- SPEF2 (sperm flagellar and cilia associated 2)
- HSPD1 (heat shock protein family D (Hsp60) member 1)
- NCF4 (neutrophil cytosolic factor 4)
- RSPH4A (radial spoke head component 4A)
- SPAG16 (sperm associated antigen 16)
- RIN2 (Ras and Rab interactor 2)
- LYZ (lysozyme)
- KPNB1 (karyopherin subunit beta 1)
- SLC26A9 (solute carrier family 26 member 9)
- KCNRG (potassium channel regulator)
- DNAI2 (dynein axonemal intermediate chain 2)
- SLPI (secretory leukocyte peptidase inhibitor)
- IL31RA (interleukin 31 receptor A)
- FAT3 (FAT atypical cadherin 3)
- HSF4 (heat shock transcription factor 4)
- SPAG6 (sperm associated antigen 6)
- DNASE1 (deoxyribonuclease 1)
- TLR2 (toll like receptor 2)
- TNPO1 (transportin 1)
- MMP9 (matrix metallopeptidase 9)
- TLR5 (toll like receptor 5)
- CST4 (cystatin S)
- SFTPD (surfactant protein D)
- RGMA (repulsive guidance molecule BMP co-receptor a)
- SIAE (sialic acid acetylesterase)
- PRAMEF12 (PRAME family member 12)
- CXCR1 (C-X-C motif chemokine receptor 1)
- BEST2 (bestrophin 2)
- PGRMC1 (progesterone receptor membrane component 1)
- TNFSF13 (TNF superfamily member 13)
- USB1 (U6 snRNA biogenesis phosphodiesterase 1)
- STAT6 (signal transducer and activator of transcription 6)
- TLE5 (TLE family member 5, transcriptional modulator)
- HGS (hepatocyte growth factor-regulated tyrosine kinase substrate)
- TNF (tumor necrosis factor)
- RNASE3 (ribonuclease A family member 3)
- MS4A2 (membrane spanning 4-domains A2)
- SERPINE2 (serpin family E member 2)
- CDAN1 (codanin 1)
- CD40LG (CD40 ligand)
- CILK1 (ciliogenesis associated kinase 1)
- SCGB3A1 (secretoglobin family 3A member 1)
- TTR (transthyretin)
- FOXJ1 (forkhead box J1)
- STAT3 (signal transducer and activator of transcription 3)
- ATP6AP1 (ATPase H+ transporting accessory protein 1)
- GRP (gastrin releasing peptide)
- CDON (cell adhesion associated, oncogene regulated)
- HLA-DQA1 (major histocompatibility complex, class II, DQ alpha 1)
- PDZD11 (PDZ domain containing 11)
- SLC25A18 (solute carrier family 25 member 18)
- HLA-DQA2 (major histocompatibility complex, class II, DQ alpha 2)
- TNFSF12 (TNF superfamily member 12)
- SAA2 (serum amyloid A2)
- OR10K2 (olfactory receptor family 10 subfamily K member 2)
- G3BP1 (G3BP stress granule assembly factor 1)
- RPGR (retinitis pigmentosa GTPase regulator)
- HLA-A (major histocompatibility complex, class I, A)
- CHRM1 (cholinergic receptor muscarinic 1)
- HAND2 (heart and neural crest derivatives expressed 2)
- PKD2 (polycystin 2, transient receptor potential cation channel)
- SFTPC (surfactant protein C)
- IFT88 (intraflagellar transport 88)
- IL6 (interleukin 6)
- CAMP (cathelicidin antimicrobial peptide)
- IL1B (interleukin 1 beta)
- CORO1A (coronin 1A)
- IL4R (interleukin 4 receptor)
- TYK2 (tyrosine kinase 2)
- FCN2 (ficolin 2)
- SAA1 (serum amyloid A1)
- BLVRA (biliverdin reductase A)
- PKD1 (polycystin 1, transient receptor potential channel interacting)
- OFD1 (OFD1 centriole and centriolar satellite protein)
- CD27 (CD27 molecule)
- MST1 (macrophage stimulating 1)
- TIMP1 (TIMP metallopeptidase inhibitor 1)
- PDXP (pyridoxal phosphatase)
- HLA-C (major histocompatibility complex, class I, C)
- CTCFL (CCCTC-binding factor like)
- GARS1 (glycyl-tRNA synthetase 1)
- TNFRSF13B (TNF receptor superfamily member 13B)
- HBA2 (hemoglobin subunit alpha 2)
- HTRA3 (HtrA serine peptidase 3)
- OR4F29 (olfactory receptor family 4 subfamily F member 29)
- CD19 (CD19 molecule)
- DOCK8 (dedicator of cytokinesis 8)
- SH2D1A (SH2 domain containing 1A)
- TUB (TUB bipartite transcription factor)
- PPCS (phosphopantothenoylcysteine synthetase)
- CSTA (cystatin A)
- MMP1 (matrix metallopeptidase 1)
- FCGRT (Fc gamma receptor and transporter)
- STAT4 (signal transducer and activator of transcription 4)
- CALCA (calcitonin related polypeptide alpha)
- SDC1 (syndecan 1)
- LTA4H (leukotriene A4 hydrolase)
- BLOC1S6 (biogenesis of lysosomal organelles complex 1 subunit 6)
- RING1 (ring finger protein 1)
- ITGA2 (integrin subunit alpha 2)
- FBLN5 (fibulin 5)
- GNS (glucosamine (N-acetyl)-6-sulfatase)
- S100A8 (S100 calcium binding protein A8)
- MAD2L2 (mitotic arrest deficient 2 like 2)
- CTSB (cathepsin B)
- TOB1 (transducer of ERBB2, 1)
- CACNA1G (calcium voltage-gated channel subunit alpha1 G)
- CFI (complement factor I)
- ICAM1 (intercellular adhesion molecule 1)
- NDUFS2 (NADH:ubiquinone oxidoreductase core subunit S2)
- PIGR (polymeric immunoglobulin receptor)
- TNFRSF13C (TNF receptor superfamily member 13C)
